Signature: Breast_Rozenchan09_81genes
Species: Homo sapiens
Database: GeneSigDB
Source paper: PMID 19530251, 19530251_suppinfo41

Genes (57):
ADAM12, AMOTL2, ANKRD28, ANKZF1, AQP3, ARHGEF17, ATP9B, CCNI, CDC14A, CEP350, CHMP2A, CSNK1G3, CSTF3, CTNND1, DDIT4, DHX35, EEIG1, EIF5B, ELAC2, ERRFI1, GTF2A2, ITGA5, JPH4, KLHL7, KRT5,
LDHA, LIMK2, LOXL3, MBOAT2, MTPN, NDRG1, NUDCD3, NUP50, NUP62, PARP1, PATJ, PCDH1, PLK3, PPHLN1, PRPS2, RBL2, RTN1, SDCCAG8, SLC37A3, SLC7A5, SLC9D1, SPATA13, SPATA20, ST3GAL5, SURF6,
TACC1, TAF12, TMEM263, TRAPPC3, WWC3, YIPF5, ZNF395
